# duodenal gastrinoma

Organism: Danio rerio
Source: Alliance of Genome Resources disease annotations
Evidence codes: IEA electronic annotation

Associated genes (1):
- men1 (multiple endocrine neoplasia I): implicated via orthology, IEA based on MEN1 (Hsa)

Identifier: DOID:7959
Synonyms: duodenal gastrin-producing neuroendocrine tumor; duodenal G-cell gastrin producing tumor; gastrinoma of duodenum; malignant duodenal gastrinoma
Parent terms: is a duodenum cancer; is a small intestine neuroendocrine neoplasm; is a gastrinoma
